# Van Den Bosch syndrome

Organism: Homo sapiens
Source: Enrichr library Rare Diseases GeneRIF Gene Lists
Set type: genes associated with a disease
Resource: https://www.ncbi.nlm.nih.gov/gene/about-generif

Genes (29):
BTNL2, HLA-DQB1, HLA-DRB1, IL7R, KIR2DS5, MBL2, MMP7, NDUFA9, NDUFAF5, POLG, SCGB1A1, SFTPD, SLC19A3, TGFB1, TGFB2, TGFB3, TLR1, TLR10, TLR2, TLR3, TLR4, TLR5, TLR6, TLR7, TLR8,
TLR9, TNF, TNFRSF8, VEGFA
